RALY
Homo sapiens, Enrichr library BioPlex 2017

Set type: proteins that physically interact with the named protein or belong to its complex
Resource: http://bioplex.hms.harvard.edu/

Genes (17):
SNRNP70 STRBP ZFC3H1 RALYL APOBEC3D SNIP1 PSME3 STAU1 DGCR8 ILF2 ELAVL2 FBXW11 NKAPD1 ZC3H18 HNRNPA1 RPL6 RPL7
